Organism: Homo sapiens
Source: CellMarker 2.0
Tissue: Undefined
Condition: normal

Marker genes (5):
- LEF1 (lymphoid enhancer binding factor 1): experiment (PMID 31209336)
- SELL (selectin L): experiment (PMID 31209336)
- CCR7 (C-C motif chemokine receptor 7): experiment (PMID 31209336)
- IL-6ST: experiment (PMID 31209336)
- LRRN3 (leucine rich repeat neuronal 3): experiment (PMID 31209336)

Cell type: Central memory CD4+ T cell, Undefined
Papers: A cellular census of human lungs identifies novel cell states in health and in asthma. Nature medicine 2019 (PMID 31209336)
